cdc25a
Homo sapiens, Harmonizome dataset GeneRIF Biological Term Annotations

cell division cycle 25A. CDC25A is a member of the CDC25 family of phosphatases. CDC25A is required for progression from G1 to the S phase of the cell cycle. It activates the cyclin-dependent kinase CDC2 by removing two phosphate groups. CDC25A is specifically degraded in response to DNA damage, which prevents cells with chromosomal abnormalities from progressing through cell division. CDC25A is an oncogene, although its exact role in oncogenesis has not been demonstrated. Two transcript variants encoding different isoforms have been found for this gene. [provided by RefSeq, Jul 2008] (NCBI Entrez Gene Database, 993)

Set type: biological term
Association: gene-biological term associations from literature-supported statements describing functions of genes
Measurement: association by literature curation

Genes (67):
- ALK (ALK receptor tyrosine kinase)
- AR (androgen receptor)
- ATF3 (activating transcription factor 3)
- ATM (ATM serine/threonine kinase)
- ATR (ATR checkpoint kinase)
- BCL2 (BCL2 apoptosis regulator)
- BOLL (boule RNA binding protein)
- BRCA1 (BRCA1 DNA repair associated)
- BTRC (beta-transducin repeat containing E3 ubiquitin protein ligase)
- CBX1 (chromobox 1)
- CCNB1 (cyclin B1)
- CCND1 (cyclin D1)
- CCND3 (cyclin D3)
- CCNE1 (cyclin E1)
- CDC14A (cell division cycle 14A)
- CDC25A (cell division cycle 25A)
- CDC25B (cell division cycle 25B)
- CDC25C (cell division cycle 25C)
- CDK1 (cyclin dependent kinase 1)
- CDK2 (cyclin dependent kinase 2)
- CDK6 (cyclin dependent kinase 6)
- CHEK1 (checkpoint kinase 1)
- CHEK2 (checkpoint kinase 2)
- CSNK1A1 (casein kinase 1 alpha 1)
- CSNK1E (casein kinase 1 epsilon)
- CSNK2B (casein kinase 2 beta)
- CTNNB1 (catenin beta 1)
- EGFR (epidermal growth factor receptor)
- ERBB2 (erb-b2 receptor tyrosine kinase 2)
- FASN (fatty acid synthase)
- FOXM1 (forkhead box M1)
- FOXO1 (forkhead box O1)
- GSK3B (glycogen synthase kinase 3 beta)
- HSP90AA1 (heat shock protein 90 alpha family class A member 1)
- IFNA1 (interferon alpha 1)
- IFNA10 (interferon alpha 10)
- IFNA13 (interferon alpha 13)
- IFNA14 (interferon alpha 14)
- IFNA17 (interferon alpha 17)
- IFNA2 (interferon alpha 2)
- IFNA21 (interferon alpha 21)
- IFNA4 (interferon alpha 4)
- IFNA5 (interferon alpha 5)
- IFNA6 (interferon alpha 6)
- IFNA7 (interferon alpha 7)
- IFNA8 (interferon alpha 8)
- JAK2 (Janus kinase 2)
- LIN28A (lin-28 RNA binding posttranscriptional regulator A)
- MAPK14 (mitogen-activated protein kinase 14)
- MIR34C (microRNA 34c)
- MIR424 (microRNA 424)
- MIR449B (microRNA 449b)
- MIR503 (microRNA 503)
- MIRLET7C (microRNA let-7c)
- MMP1 (matrix metallopeptidase 1)
- NEK11 (NIMA related kinase 11)
- NRAS (NRAS proto-oncogene, GTPase)
- PAK4 (p21 (RAC1) activated kinase 4)
- ROCK2 (Rho associated coiled-coil containing protein kinase 2)
- SH3GL2 (SH3 domain containing GRB2 like 2, endophilin A1)
- SMG1 (SMG1 nonsense mediated mRNA decay associated PI3K related kinase)
- SP1 (Sp1 transcription factor)
- TP53 (tumor protein p53)
- TP73 (tumor protein p73)
- USP17L2 (ubiquitin specific peptidase 17 like family member 2)
- VAV1 (vav guanine nucleotide exchange factor 1)
- ZAP70 (zeta chain of T cell receptor associated protein kinase 70)
